GO term: metanephric ascending thin limb development
Species: Bos taurus
Database: Gene Ontology annotations
Description: The process whose specific outcome is the progression of a metanephric ascending thin limb over time, from its formation to the mature structure. The metanephric ascending thin limb is a segment of a nephron tubule in the metanephros lying in the inner medulla that is permeable to ions but not to water and has a simple epithelium; active transepithelial solute transport is absent.
Identifier: GO:0072218
Parent terms: is a ascending thin limb development; is a metanephric nephron tubule development; part of metanephric loop of Henle development
Aspect: biological process
Evidence codes: IEA electronic annotation

Genes annotated directly (3):
- PKD1 (polycystin 1, transient receptor potential channel interacting): involved in, IEA
- POU3F3 (POU class 3 homeobox 3): involved in, IEA
- UMOD (uromodulin): involved in, IEA
